Organism: Homo sapiens
Source: miEAA, miRTarBase mature

microRNAs (23):
- hsa-miR-155-5p
- hsa-miR-655-5p
- hsa-miR-6857-3p
- hsa-miR-7162-3p
- hsa-miR-1301-3p
- hsa-miR-4740-5p
- hsa-miR-365b-3p
- hsa-miR-3163
- hsa-miR-7156-3p
- hsa-miR-5047
- hsa-miR-365a-3p
- hsa-miR-6882-5p
- hsa-miR-6516-5p
- hsa-miR-377-5p
- hsa-miR-4660
- hsa-miR-6757-3p
- hsa-miR-3169
- hsa-miR-4699-3p
- hsa-miR-6086
- hsa-miR-4748
- hsa-miR-4282
- hsa-miR-5587-5p
- hsa-miR-4464

microRNA set: RHEBP1
